NBN (nibrin) (part 1 of 2)
Homo sapiens, GTRD 20.06

Method: at least one ChIP-seq meta-cluster of the factor in the promoter, -1000 to +100 bp from the transcription start site

Bound genes (4922):
A4GALT, AAAS, AAMDC, AAMP, AAR2, AARS2, AARSD1, AASDH, ABCA15P, ABCA17P, ABCA3, ABCA5, ABCA6, ABCB10, ABCB9, ABCC5, ABCD3, ABCD4, ABCE1, ABHD12, ABHD13, ABHD14B, ABHD15, ABHD18, ABI1,
ABITRAM, ABRAXAS2, ABT1, ABTB1, AC001226.1, AC002310.2, AC003102.1, AC004771.3, AC004908.2, AC005332.4, AC005342.1, AC005537.1, AC005696.1, AC005828.4, AC006213.2, AC006299.1, AC006450.1, AC007513.1, AC007686.3, AC007881.3, AC007950.2, AC008280.3, AC008406.3, AC008443.4, AC008572.1,
AC008735.2, AC008738.1, AC008760.2, AC008897.2, AC009093.4, AC009097.4, AC009133.4, AC009686.1, AC009961.1, AC010325.2, AC010333.3, AC010761.5, AC011450.1, AC011455.1, AC011509.1, AC012213.4, AC012456.2, AC015795.1, AC015912.3, AC016738.1, AC018616.1, AC018653.3, AC018761.2, AC018761.3, AC020558.1,
AC020656.1, AC020765.2, AC022098.4, AC022146.2, AC022182.1, AC022392.1, AC022400.4, AC022784.6, AC023347.1, AC024267.6, AC025437.4, AC026191.1, AC027644.3, AC034102.3, AC051619.6, AC051619.8, AC064807.3, AC067930.1, AC068205.2, AC068473.5, AC068831.6, AC068898.2, AC069185.1, AC069213.1, AC073896.4,
AC073957.1, AC078909.1, AC079305.1, AC083843.2, AC084082.1, AC084871.1, AC087500.2, AC087521.3, AC087623.2, AC090360.1, AC090607.5, AC090844.2, AC091271.1, AC092120.1, AC093249.2, AC093503.1, AC099343.2, AC099508.1, AC099524.1, AC100778.1, AC100830.2, AC103724.3, AC103952.1, AC103993.1, AC104123.1,
AC104187.1, AC106028.2, AC106028.4, AC107976.1, AC110769.2, AC114271.1, AC125494.1, AC127024.2, AC128709.1, AC130371.1, AC132872.1, AC133106.1, AC133550.3, AC134043.2, AC134349.1, AC135048.3, AC135050.5, AC136475.5, AC136475.7, AC140725.1, AC142472.1, AC145285.3, AC239799.1, AC239800.2, AC239868.3,
AC242842.1, AC243967.3, AC245014.1, AC245014.3, AC246785.3, ACAA2, ACACA, ACAD11, ACAD9, ACADM, ACADSB, ACAP1, ACAP3, ACAT2, ACBD3, ACCS, ACHE, ACKR3, ACO2, ACOT2, ACOT8, ACOX3, ACP1, ACP5, ACSL6,
ACSM3, ACSS1, ACSS2, ACTB, ACTL6A, ACTR1B, ACTR3, ACTR3C, ACTR8, ACVR1, ACVR2A, ACY3, ADA2, ADAM10, ADAMTS6, ADAP1, ADAP2, ADAR, ADARB1, ADAT1, ADAT2, ADCY3, ADD2, ADD3, ADGRA3,
ADGRD1, ADGRE5, ADGRF3, ADGRG1, ADGRG7, ADGRL1, ADNP, ADNP2, ADPGK, ADPRHL1, ADRM1, ADSL, ADSS1, AEBP2, AF127936.1, AFF1, AFF3, AFG1L, AGA, AGMAT, AGPAT3, AGPAT4, AGPAT5, AGRN, AHCYL1,
AHCYL2, AHI1, AHSA2P, AIFM1, AIMP1, AIP, AJ003147.1, AJ003147.2, AJUBA, AKAP2, AKIP1, AKIRIN1, AKIRIN2, AKR1D1, AKTIP, AL020997.2, AL022157.1, AL023806.1, AL023881.1, AL031432.3, AL031600.2, AL031665.2, AL033528.2, AL034428.1, AL034548.1,
AL049597.2, AL078612.1, AL109811.4, AL109945.1, AL118558.3, AL121845.4, AL121944.1, AL137009.1, AL137802.2, AL138831.2, AL139099.4, AL158832.1, AL160408.2, AL161729.1, AL353622.2, AL353708.3, AL354707.1, AL355001.2, AL355075.4, AL357033.3, AL357314.1, AL358790.1, AL359636.1, AL359878.1, AL360012.1,
AL360182.2, AL392046.1, AL449423.1, AL450344.3, AL512598.1, AL512625.2, AL590787.1, AL627171.1, AL645608.1, AL645939.4, AL662844.4, AL672277.1, AL732314.6, ALDH3A2, ALDH4A1, ALDH5A1, ALDH6A1, ALDOA, ALG10B, ALG13, ALG3, ALG5, ALKBH2, ALKBH3, ALKBH3-AS1,
ALMS1, ALOX5AP, ALPK1, ALPL, ALS2, AMBRA1, AMDHD1, AMN1, AMN1-AS1, AMPD3, ANAPC10, ANAPC13, ANAPC16, ANAPC2, ANAPC5, ANG, ANGEL1, ANGPTL4, ANK2, ANKIB1, ANKRD11, ANKRD12, ANKRD13A, ANKRD13C, ANKRD13D,
ANKRD17, ANKRD17-DT, ANKRD28, ANKRD36, ANKRD36B, ANKRD37, ANKRD40, ANKRD52, ANKRD53, ANKRD54, ANO8, ANP32E, ANPEP, ANXA11, ANXA2, ANXA5, ANXA6, AOPEP, AP000769.2, AP000936.1, AP000944.1, AP001107.3, AP001172.1, AP001267.2, AP001269.4,
AP001437.1, AP002478.2, AP003550.1, AP005432.2, AP1B1, AP1G1, AP1G2, AP1M1, AP1S1, AP1S2, AP1S3, AP2B1, AP3B2, AP3M2, AP3S1, AP3S2, AP4B1, AP4M1, APBA3, APBB2, APEH, APH1A, APH1B, APOBEC3D, APOBEC3F,
APOBEC3G, APOLD1, APOM, APPL1, APTX, AQR, ARAF, ARAP1, ARAP3, AREL1, ARF6, ARFGAP3, ARFGEF2, ARFIP2, ARG2, ARGLU1, ARHGAP1, ARHGAP42, ARHGAP45, ARHGAP5, ARHGAP6, ARHGDIB, ARHGEF1, ARHGEF11, ARHGEF12,
ARHGEF17, ARHGEF19, ARHGEF2, ARHGEF3, ARHGEF37, ARHGEF7, ARID1A, ARID2, ARID3B, ARK2N, ARL2, ARL2-SNX15, ARL2BP, ARL4D, ARL5A, ARL5B, ARL6IP5, ARL6IP6, ARL8B, ARMC12, ARMC8, ARMC9, ARNT, ARPC2, ARPP19,
ARRB1, ARRB2, ARSA, ARV1, ASAH1, ASAP2, ASAP3, ASB16-AS1, ASF1A, ASH1L, ASH2L, ASIC4, ASTN2, ASXL1, ATAD2, ATAD2B, ATAD3A, ATAD3B, ATF1, ATF2, ATF7IP, ATG10, ATG101, ATG12, ATG16L1,
ATG16L2, ATG5, ATL2, ATN1, ATP10D, ATP11B, ATP1B3, ATP2B1, ATP2C1, ATP5F1D, ATP5MC1, ATP5MC2, ATP5ME, ATP5MFP1, ATP5PD, ATP5PF, ATP6AP1, ATP6AP1-DT, ATP6V0A1, ATP6V0A2, ATP6V0CP3, ATP6V1B2, ATP6V1D, ATP6V1E1, ATP6V1E2,
ATP8B1-AS1, ATP9B, ATPSCKMT, ATR, ATRAID, ATXN1L, ATXN2L, ATXN7L3B, AUP1, AURKA, AURKAIP1, AURKB, AVL9, AVPR2, AXL, AZIN1, B3GAT3, B3GNT2, B3GNT8, B4GALT1, B4GALT3, B4GALT7, B4GAT1, B4GAT1-DT, B9D1,
BAG1, BAG6, BAHCC1, BAHD1, BAK1, BAP1, BATF, BATF2, BAZ1A-AS1, BAZ1B, BAZ2A, BBC3, BBS10, BBX, BCAN-AS2, BCAR3, BCAS2, BCCIP, BCDIN3D-AS1, BCHE, BCKDK, BCL2, BCL2L1, BCL2L13, BCL2L2,
BCL2L2-PABPN1, BCL6, BCL9L, BCO2, BCORL1, BCYRN1, BDP1, BECN1, BEND3, BEST3, BFAR, BHLHE40, BICRAL, BIRC3, BIVM, BLK, BLOC1S1, BLOC1S2, BLOC1S5, BLOC1S5-TXNDC5, BLTP3A, BMF, BMS1, BMS1P4, BMS1P4-AGAP5,
BNIP1, BOD1, BOLA1, BORCS7, BORCS8, BPNT1, BPTF, BRAF, BRAT1, BRCA1, BRCA2, BRCC3, BRD10, BRD2, BRD3, BRD3OS, BRD7, BRD9, BRF1, BRF2, BRIX1, BRK1, BRMS1, BRPF1, BRSK1,
BRWD1, BRWD3, BSG, BTBD6, BTBD9, BTG1, BTG3-AS1, BTK, BTN2A2, BTN3A2, BTRC, BUB1B, BUD13, BUD13-DT, BUD23, BX323046.1, BYSL, BZW1, BZW1-AS1, BZW2, C10orf88, C10orf95-AS1, C11orf21, C11orf65, C11orf68,
C11orf98, C12orf42, C12orf43, C12orf57, C15orf61, C17orf107, C17orf58, C17orf75, C19orf44, C1D, C1orf122, C1orf174, C1orf50, C1orf74, C1QBP, C1RL, C1RL-AS1, C2CD2, C2CD3, C2CD5, C2orf42, C2orf92, C3, C4orf33, C6orf52,
C6orf62, C7orf25, C8orf33, C9orf163, C9orf43, C9orf72, CA8, CAAP1, CABIN1, CABLES2, CACNB2, CACUL1, CACYBP, CAD, CAGE1, CALCRL, CALM1, CALM2, CALM3, CALR, CALR3, CALY, CAMK1D, CAMK2D, CAMK2N1,
CAMKK2, CAMSAP2, CAMTA1, CAMTA2, CANX, CAPN1, CAPN1-AS1, CAPN7, CAPRIN2, CAPZB, CARD8, CARD8-AS1, CARHSP1, CARHSP1-DT, CARM1, CARS2, CASC3, CASKIN2, CASP7, CASP9, CAST, CATSPERG, CBL, CBLN3, CBX2,
CBX3, CBX3P2, CBX4, CBX5, CBY1, CCAR1, CCAR2, CCDC107, CCDC121, CCDC124, CCDC137P1, CCDC144CP, CCDC159, CCDC163, CCDC171, CCDC174, CCDC191, CCDC22, CCDC28B, CCDC38, CCDC47, CCDC59, CCDC69, CCDC71L, CCDC74A,
CCDC77, CCDC86, CCDC88B, CCDC97, CCER1, CCL4, CCL4L2, CCM2, CCN1, CCNA2, CCNB1IP1, CCNC, CCND2, CCND3, CCNE2, CCNG2, CCNH, CCNI, CCNI2, CCNJL, CCNK, CCNL1, CCNT2, CCNY, CCR1,
CCSER2, CCT2, CCT4, CCT5, CCT6A, CCT6B, CCZ1P1, CD19, CD22, CD226, CD2AP, CD300A, CD37, CD38, CD55, CD81, CD81-AS1, CDADC1, CDC14A, CDC14B, CDC16, CDC20, CDC37, CDC37L1, CDC37L1-DT,
CDC42EP3, CDC42EP4, CDC42SE1, CDC42SE2, CDC50A, CDC5L, CDCA2, CDCA5, CDCA7L, CDH17, CDIP1, CDIPT, CDIPTOSP, CDK1, CDK11A, CDK11B, CDK12, CDK13, CDK14, CDK16, CDK5RAP1, CDK7, CDK9, CDKL3, CDKN1C,
CDKN2A, CDKN2C, CDKN3, CDNF, CDON, CDPF1, CEACAM19, CEACAM7, CELSR3, CENPA, CENPBD1P, CENPE, CENPK, CENPN, CENPP, CENPT, CENPU, CEP15, CEP290, CEP44, CEP57, CEP63, CEP95, CERCAM, CERT1,
CES2, CFAP20, CFAP251, CFAP298, CFAP298-TCP10L, CFAP418, CFAP68, CFAP96, CFLAR, CGAS, CGB1, CHCHD10, CHCHD2, CHCT1, CHD2, CHD3, CHD4, CHD6, CHD9NB, CHI3L2, CHIC1, CHIT1, CHLSN, CHM, CHMP1B,
CHMP4A, CHMP4B, CHMP5, CHMP7, CHPF, CIAO2B, CIART, CIC, CIDECP1, CIITA, CILP, CIMAP1B, CIMAP1C, CIMIP5, CIRBP, CISD3, CITED4, CIZ1, CKMT2-AS1, CLASP1, CLASP2, CLASRP, CLBA1, CLCN2, CLCN3,
CLCN7, CLDN14-AS1, CLDND1, CLDND1-AS1, CLEC16A, CLEC2D, CLIC2, CLIC4, CLINT1, CLIP1, CLK3, CLN6, CLOCK, CLP1, CLPX, CLSTN3, CLTC, CLUH, CMC1, CMC2, CMC4, CMPK2, CMTM3, CMTR1, CNDP2,
CNEP1R1, CNIH3, CNNM2, CNNM3, CNNM4, CNOT3, CNOT6, CNOT6L, CNOT7, CNR1, CNTROB, COA1, COA6, COA6-AS1, COG8, COIL, COL12A1, COL4A5, COL4A6, COL6A4P1, COL9A2, COLGALT1, COMMD1, COMMD2, COMMD4,
COMMD9, COMTD1, COPA, COPS2, COPS7B, COPS8, COPS8-DT, COQ10A, COQ3, COQ4, COQ5, COQ8B, CORO1A, CORO1B, COX16, COX5A, CP, CPAP, CPEB2, CPEB2-DT, CPEB3, CPEB4, CPLX1, CPNE7, CPOX,
CPSF1, CPSF2, CPSF7, CRACR2B, CRAT, CRBN, CREB1, CREB3L2, CREB5, CREM, CRIP1, CRK, CRLF2, CRLF3, CRLS1, CROCCP2, CRPPA-AS1, CRTC1, CRYZ, CSAD, CSF1, CSF3R, CSK, CSKMT, CSNK1A1,
CSNK1D, CSNK1E, CSNK2A1, CSNK2A2, CSPG4P13, CSTF1, CSTF2T, CSTF3, CSTF3-DT, CSTPP1, CTDNEP1, CTDP1, CTDP1-DT, CTNNB1, CTNND1, CTNS, CTPS2, CTR9, CTSA, CTSZ, CTTNBP2, CUEDC2, CUL2, CUL4A, CUL9,
CUX1, CWC25, CWC27, CWF19L1, CXCL2, CXorf38, CXXC1, CXXC4, CYB561A3, CYB5B, CYB5D2, CYBA, CYBRD1, CYCS, CYP2R1, CYP4V2, CYP51A1, CYP51A1-AS1, CYS1, CYTH2, CZIB, CZIB-DT, DAB1, DACT1, DAGLB,
DAO, DAP3, DAPK1, DARS1, DAZAP1, DAZAP2, DBF4B, DBN1, DBNL, DBP, DCAF1, DCAF12, DCAF13, DCAF17, DCAF6, DCLRE1A, DCLRE1B, DCP1A, DCP1B, DCTD, DCTN1, DCTN2, DCUN1D3, DCUN1D5, DDAH2,
DDHD2, DDN, DDX10, DDX11, DDX11-AS1, DDX11L10, DDX11L5, DDX18, DDX19A, DDX19A-DT, DDX3X, DDX41, DDX42, DDX5, DDX51, DDX54, DDX55, DDX59, DECR1, DEK, DELE1, DENND2B, DENND2D, DENND3, DENND3-AS1,
DENND4A, DENND4B, DEPDC1B, DEPDC4, DEPDC5, DERL2, DESI1, DGKA, DGKI, DGUOK, DHH-AS1, DHPS, DHRS1, DHRS13, DHRS3, DHX30, DHX36, DHX40, DHX8, DIAPH1, DIAPH3, DIDO1, DIMT1, DIXDC1, DKKL1,
DLAT, DLD, DLG4, DLGAP4-AS1, DLGAP5, DLL1, DLL4, DLST, DMAC2, DMAC2L, DMAP1, DMC1, DMPK, DMWD, DNAAF19, DNAAF3, DNAH2, DNAI3, DNAI4, DNAI7, DNAJB1, DNAJB12, DNAJB14, DNAJB2, DNAJB4,
DNAJB6, DNAJC10, DNAJC16, DNAJC18, DNAJC25, DNAJC25-GNG10, DNAJC28, DNAJC30, DNASE2, DNHD1, DNM1, DNMT1, DNMT3A, DNTTIP1, DOCK7, DOCK8, DOK1, DOK4, DPF1, DPF2, DPH3, DPH5, DPH5-DT, DPH7, DPM3,
DPP9, DPY19L4, DPY30, DPYD, DPYSL3, DRAP1, DRC2, DRC8, DRC9, DRG2, DSN1, DST, DSTYK, DTL, DTWD1, DTX4, DUS2, DUSP12, DUSP16, DUT, DUT-AS1, DXO, DYM, DYNC2I2, DYNLL2,
DYNLL2-DT, DYNLT1, DYNLT2, DYNLT2B, DYRK1A, DYRK4, E2F1, E2F3, EBAG9, EBF1, ECD, ECE1, ECE2, ECHDC2, ECHS1, ECI1, EDC3, EDC4, EDF1, EEA1, EEF1AKMT2, EEIG1, EFCAB11, EFCAB13, EFCAB14,
EFCAB7, EFHB, EFHC1, EFHD1, EFL1, EFNA3, EFTUD2, EGLN2, EGLN3, EHBP1, EHD1, EHHADH, EHMT1, EI24, EID1, EIF2A, EIF2AK3, EIF2AK3-DT, EIF2B3, EIF2B5, EIF2D, EIF2S1, EIF2S3, EIF3F, EIF3H,
EIF4A2, EIF4EBP2, EIF4ENIF1, EIF4G1, EIF4G2, EIF6, ELF1, ELL, ELL2, ELL3, ELMO1, ELN-AS1, ELOA-AS1, ELOVL5, ELOVL6, ELP1, ELP5, EMC1, EMC1-AS1, EMC10, EMC2, EMC3, EMC7, EMD, EME2,
EMID1, EML2, EML2-AS1, EML3, EMP3, ENC1, ENDOG, ENO3, ENPP3, ENSG00000004866, ENSG00000064489, ENSG00000100101, ENSG00000105793, ENSG00000120709, ENSG00000122043, ENSG00000124593, ENSG00000141858, ENSG00000145979, ENSG00000148362, ENSG00000154874, ENSG00000158747, ENSG00000163156, ENSG00000166272, ENSG00000169093, ENSG00000170919,
ENSG00000171570, ENSG00000173366, ENSG00000176222, ENSG00000176700, ENSG00000180385, ENSG00000181222, ENSG00000182109, ENSG00000183308, ENSG00000184220, ENSG00000186184, ENSG00000188185, ENSG00000197912, ENSG00000198106, ENSG00000198948, ENSG00000203709, ENSG00000204055, ENSG00000204685, ENSG00000204709, ENSG00000205534, ENSG00000206828, ENSG00000212127, ENSG00000213888, ENSG00000214900, ENSG00000215067, ENSG00000215790,
ENSG00000215838, ENSG00000215878, ENSG00000217801, ENSG00000219993, ENSG00000220804, ENSG00000223419, ENSG00000223473, ENSG00000223503, ENSG00000223508, ENSG00000223546, ENSG00000223599, ENSG00000223635, ENSG00000223725, ENSG00000223734, ENSG00000223993, ENSG00000224032, ENSG00000224043, ENSG00000224157, ENSG00000224441, ENSG00000224616, ENSG00000224897, ENSG00000225205, ENSG00000225446, ENSG00000225506, ENSG00000225511,
ENSG00000225760, ENSG00000225880, ENSG00000225885, ENSG00000225914, ENSG00000225969, ENSG00000226212, ENSG00000226441, ENSG00000226864, ENSG00000227492, ENSG00000227702, ENSG00000227775, ENSG00000227803, ENSG00000228274, ENSG00000228293, ENSG00000228327, ENSG00000228350, ENSG00000228432, ENSG00000228624, ENSG00000228737, ENSG00000228816, ENSG00000228903, ENSG00000229582, ENSG00000229738, ENSG00000229931, ENSG00000230021,
ENSG00000230258, ENSG00000230415, ENSG00000230530, ENSG00000230641, ENSG00000230658, ENSG00000230955, ENSG00000231207, ENSG00000231471, ENSG00000231584, ENSG00000231770, ENSG00000231793, ENSG00000231909, ENSG00000232022, ENSG00000232104, ENSG00000232504, ENSG00000232874, ENSG00000233108, ENSG00000233170, ENSG00000233396, ENSG00000233483, ENSG00000233487, ENSG00000233529, ENSG00000233547, ENSG00000233672, ENSG00000233695,
ENSG00000233806, ENSG00000233937, ENSG00000234174, ENSG00000234425, ENSG00000235021, ENSG00000235035, ENSG00000235042, ENSG00000235058, ENSG00000235354, ENSG00000235370, ENSG00000235734, ENSG00000235790, ENSG00000235945, ENSG00000236008, ENSG00000236519, ENSG00000236591, ENSG00000237054, ENSG00000237092, ENSG00000237298, ENSG00000237436, ENSG00000237753, ENSG00000237947, ENSG00000237980, ENSG00000238094, ENSG00000239445,
ENSG00000240063, ENSG00000241228, ENSG00000241350, ENSG00000242337, ENSG00000242444, ENSG00000244036, ENSG00000244879, ENSG00000245281, ENSG00000245526, ENSG00000245904, ENSG00000245958, ENSG00000246250, ENSG00000246851, ENSG00000247199, ENSG00000247324, ENSG00000248161, ENSG00000248278, ENSG00000248587, ENSG00000248794, ENSG00000249240, ENSG00000249540, ENSG00000249572, ENSG00000249898, ENSG00000250159, ENSG00000250222,
ENSG00000250299, ENSG00000250654, ENSG00000250666, ENSG00000250778, ENSG00000251131, ENSG00000251151, ENSG00000251298, ENSG00000251317, ENSG00000251508, ENSG00000251550, ENSG00000252139, ENSG00000253172, ENSG00000253320, ENSG00000253364, ENSG00000253415, ENSG00000253603, ENSG00000253618, ENSG00000253633, ENSG00000253669, ENSG00000253695, ENSG00000253819, ENSG00000254027, ENSG00000254067, ENSG00000254178, ENSG00000254536,
ENSG00000254635, ENSG00000254692, ENSG00000254699, ENSG00000254732, ENSG00000254929, ENSG00000254979, ENSG00000255139, ENSG00000255432, ENSG00000255533, ENSG00000255568, ENSG00000255966, ENSG00000255992, ENSG00000256028, ENSG00000256030, ENSG00000256164, ENSG00000256591, ENSG00000256861, ENSG00000257135, ENSG00000257155, ENSG00000257221, ENSG00000257327, ENSG00000257808, ENSG00000258101, ENSG00000258256, ENSG00000258311,
ENSG00000258457, ENSG00000258539, ENSG00000258674, ENSG00000258924, ENSG00000258957, ENSG00000258999, ENSG00000259003, ENSG00000259060, ENSG00000259066, ENSG00000259084, ENSG00000259132, ENSG00000259171, ENSG00000259467, ENSG00000259826, ENSG00000260007, ENSG00000260233, ENSG00000260404, ENSG00000260498, ENSG00000260572, ENSG00000260729, ENSG00000260778, ENSG00000260782, ENSG00000260927, ENSG00000261002, ENSG00000261029,
ENSG00000261067, ENSG00000261349, ENSG00000261423, ENSG00000261471, ENSG00000261886, ENSG00000262352, ENSG00000262587, ENSG00000262633, ENSG00000262728, ENSG00000263293, ENSG00000263307, ENSG00000263453, ENSG00000263620, ENSG00000263809, ENSG00000263884, ENSG00000263963, ENSG00000264538, ENSG00000264860, ENSG00000264958, ENSG00000265469, ENSG00000266913, ENSG00000267002, ENSG00000267110, ENSG00000267140, ENSG00000267191,
ENSG00000267228, ENSG00000267265, ENSG00000267278, ENSG00000267299, ENSG00000267321, ENSG00000267322, ENSG00000267334, ENSG00000267335, ENSG00000267340, ENSG00000267518, ENSG00000267676, ENSG00000267905, ENSG00000267952, ENSG00000267986, ENSG00000268061, ENSG00000268133, ENSG00000268750, ENSG00000268758, ENSG00000269107, ENSG00000269533, ENSG00000269590, ENSG00000269921, ENSG00000270177, ENSG00000270269, ENSG00000270316,
ENSG00000270673, ENSG00000270711, ENSG00000270761, ENSG00000270982, ENSG00000271002, ENSG00000271040, ENSG00000271361, ENSG00000271888, ENSG00000271938, ENSG00000272195, ENSG00000272250, ENSG00000272277, ENSG00000272438, ENSG00000272459, ENSG00000272556, ENSG00000272562, ENSG00000272617, ENSG00000272645, ENSG00000272677, ENSG00000272693, ENSG00000272721, ENSG00000272741, ENSG00000272752, ENSG00000272772, ENSG00000272869,
ENSG00000272888, ENSG00000272916, ENSG00000272921, ENSG00000272969, ENSG00000273004, ENSG00000273015, ENSG00000273049, ENSG00000273106, ENSG00000273137, ENSG00000273184, ENSG00000273269, ENSG00000273345, ENSG00000273432, ENSG00000273537, ENSG00000274760, ENSG00000274798, ENSG00000274874, ENSG00000275033, ENSG00000275406, ENSG00000275645, ENSG00000275944, ENSG00000276805, ENSG00000277072, ENSG00000277427, ENSG00000277444,
ENSG00000277465, ENSG00000277511, ENSG00000277602, ENSG00000277755, ENSG00000277830, ENSG00000278050, ENSG00000278144, ENSG00000278773, ENSG00000278953, ENSG00000279048, ENSG00000279140, ENSG00000279340, ENSG00000279583, ENSG00000279601, ENSG00000279744, ENSG00000279775, ENSG00000279901, ENSG00000280161, ENSG00000280265, ENSG00000280277, ENSG00000280403, ENSG00000280426, ENSG00000280440, ENSG00000280530, ENSG00000280778,
ENSG00000280987, ENSG00000281311, ENSG00000281348, ENSG00000281938, ENSG00000282508, ENSG00000283189, ENSG00000283201, ENSG00000283352, ENSG00000283577, ENSG00000283580, ENTPD6, EOLA1, EOLA1-DT, EOLA2, EOLA2-DT, EP300, EPB41, EPC1, EPCIP-AS1, EPDR1, EPHA2, EPHB1, EPHB6, EPN1, EPN2-AS1,
EPS8, ERAL1, ERAP1, ERCC1, ERCC2, ERCC5, ERF, ERGIC1, ERI1, ERI2, ERICH6, ERICH6-AS1, ERLIN2, ERMAP, ERMARD, ERVK3-1, ESAM, ESR2, ESRRA, ESYT1, ESYT2, ETF1, ETFB, ETFRF1, ETS2,
ETV4, EVL, EWSR1, EXD2, EXOC2, EXOC3L1, EXOSC3, EXOSC4, EXOSC6, EXOSC7, EXOSC8, EXOSC9, EYA3, EZR, FAAH2, FAAP20, FABP5P5, FADS1, FADS2, FAF1, FAHD1, FAHD2A, FAM111A, FAM111A-DT, FAM117A,
FAM117B, FAM131A, FAM13B, FAM149B1, FAM167A, FAM168A, FAM168B, FAM174A, FAM174A-DT, FAM187A, FAM193B, FAM199X, FAM20B, FAM220A, FAM221B, FAM222B, FAM227A, FAM227B, FAM229B, FAM234A, FAM27B, FAM76B, FAM86GP, FAM88B, FAM89B,
FAM91A1, FAN1, FANCA, FANCD2, FANCG, FARS2, FASTK, FASTKD5, FAU, FBRS, FBXL12, FBXL13, FBXL14, FBXL18, FBXL20, FBXL3, FBXL5, FBXL9P, FBXO11, FBXO17, FBXO24, FBXO25, FBXO31, FBXO33, FBXO34,
FBXO34-AS1, FBXO36, FBXO38, FBXO45, FBXO6, FBXO8, FBXW7, FBXW8, FCF1, FCHO1, FCHSD2, FCMR, FCRL2, FCSK, FDFT1, FDX1, FDXACB1, FEM1B, FERMT3, FERRY3, FGD4, FGD5-AS1, FGF22, FGF7, FGFRL1,
FHIP2B, FILIP1, FIRRM, FITM2, FKBP14, FKBP4, FKBP8, FLJ13224, FLJ30679, FLJ33534, FLJ38576, FLT3LG, FMC1, FMC1-LUC7L2, FMO5, FN3K, FNBP1L, FNDC5, FNTA, FNTB, FO704657.1, FOSB, FOSL1, FOSL2, FOXD1,
FOXJ3, FOXK2, FOXL1, FOXN2, FOXO3, FOXO4, FOXP4, FOXP4-AS1, FOXRED1, FRA10AC1, FRAT1, FRG1HP, FRS3, FSBP, FSD1L, FSD2, FUBP1, FUBP3, FUNDC1, FXR2, FXYD6, FYN, FZD1, FZD9, G2E3,
G2E3-AS1, GABARAP, GABPA, GABPB1, GABPB2, GABRG2, GAL3ST4, GALC, GALE, GALK1, GALK2, GALNT11, GALNT7, GANC, GAPDH, GAPDHS, GAPVD1, GARIN5A, GARNL3, GARRE1, GAS5, GATAD2A, GATAD2B, GATC, GBA1,
GCA, GCC1, GCLC, GDAP1, GDF11, GDF15, GDF9, GEMIN6, GET4, GFI1, GFI1B, GFM1, GFM2, GFPT1, GGA1, GGA2, GGA3, GGACT, GGCTP1, GGCX, GGN, GGNBP2, GGT1, GHITM, GHRHR,
GID8, GINM1, GINS3, GIPC2, GKAP1, GLA, GLB1L, GLCCI1, GLDC, GLI1, GLIS2, GLOD4, GLRX, GLT8D2, GLUD1, GLUD1P3, GLYATL1-AS1, GLYCTK, GLYR1, GM2A, GMEB1, GMFB, GMFG, GMNN, GMPR,
GMPR2, GMPS, GNA15-DT, GNAI2, GNAS, GNAZ, GNB2, GNB5, GNE, GNG2, GNG5, GNG7, GNL1, GNL3, GNL3L, GNPDA1, GNS, GOLGA3, GOLM2, GORASP1, GORASP2, GOSR1, GOSR2, GP6, GPALPP1,
GPAM, GPBP1L1, GPCPD1, GPER1, GPN1, GPN3, GPR132, GPR141, GPR156, GPR19, GPR199P, GPR3, GPR85, GPS2, GPSM3, GRIK1-AS3, GRIK4, GRK6, GSE1, GSN, GSPT1, GSR, GSTA4, GSTCD, GSTM1,
GSTO1, GTF2A1, GTF2A1-AS1, GTF2B, GTF2E2, GTF2F2, GTF2H1, GTF2H2C, GTF2H4, GTF2H5, GTF2IP12, GTF2IRD1P1, GTF3C1, GTF3C3, GTF3C5, GTPBP3, GTPBP4, GTSE1, GTSE1-DT, GUCD1, GUK1, GULP1, GUSBP2, GVQW3, GXYLT1,
GYPB, GZF1, H1-10, H1-2, H1-3, H2AC12, H2AC15, H2AC20, H2AC25, H2AC6, H2AJ, H2AZ2-DT, H2BC12, H2BC15, H2BC18, H2BC21, H2BC26, H2BC4, H2BC6, H3-3A, H3-3B, H3C10, H3P42, H4C11, H4C2,
H4C3, H4C5, H4C8, HACL2, HAGH, HAT1, HAUS2, HAUS4, HAUS5, HAUS5-DT, HAUS7, HAUS8, HBP1, HCFC1, HCFC2, HCG27, HDAC2, HDAC4, HDAC4-AS1, HDAC5, HDAC6, HDAC7, HDAC8, HDDC2, HDLBP,
HEATR1, HEATR3, HEBP2, HECA, HECTD2, HEMK1, HEPH, HERC1, HERC2P2, HERC3, HERC4, HERPUD1, HES4, HESX1, HEXA, HEXA-AS1, HEXIM1, HID1, HIF1AN, HIKESHI, HILPDA, HILPDA-AS1, HIP1, HIPK1, HIPK1-AS1,
HIRA, HIST1H3B, HIVEP1, HLA-DMB, HLA-DQB1, HLA-E, HLA-F, HMG20A, HMGB1, HMGB3P22, HMGCR, HMGN1, HMGN1P32, HMGN4, HMGXB4, HNF1B, HNRNPA0, HNRNPA2B1, HNRNPC, HNRNPD, HNRNPF, HNRNPH2, HNRNPK, HNRNPL, HNRNPU,
HOMER1, HOMER2, HOOK1, HOOK2, HOXB6, HOXC10, HOXC5, HPCAL1, HPS4, HPS5, HROB, HS1BP3, HSD17B11, HSD17B14, HSD17B4, HSD17B6, HSD52, HSP90AA1, HSP90AB1, HSPA14, HSPA1A, HSPA4L, HSPA6, HSPBP1, HSPG2,
HTATIP2, HTATSF1, HTD2, HTR5A, HTRA2, HUS1, HYAL2, HYAL3, HYCC2, HYPK, IBA57-DT, IBTK, ICAM2, ICMT, ICMT-DT, ID1, ID2, IDH1, IDH1-AS1, IDH3A, IDH3B, IDH3G, IER3, IER3IP1, IFI16,
IFIH1, IFIT5, IFRD2, IFT20, IFT38, IFT46, IFT52, IFT56, IFT57, IFT74, IFT80, IGF2BP3, IGF2R, IGHMBP2, IGHV5-51, IK, IKZF5, IL15RA, IL18R1, IL18RAP, IL1R1, IL23R, IL2RB, IL32, IL4I1,
IL5RA, IL6R-AS1, ILF2, IMMP2L, INAFM1, ING1, ING4, ING5, INHA, INHBE, INKA1, INKA2, INO80B, INO80B-WBP1, INO80C, INO80D, INPP5A, INSR, INTS12, INTS14, INTS15, INTS2, INTS6, INTS6-AS1, IPO11,
IPO13, IPO5, IPO9, IQCE, IQCH-AS1, IQGAP2, IQGAP3, IQUB, IRAG1-AS1, IRAK3, IRF1, IRF2, IRF2-DT, IRF2BPL, IRF9, IRX5, ISG15, ISG20, ISG20L2, ISLR2, IST1, ISY1, ISY1-RAB43, ITGA7, ITGAX,
ITGB3BP, ITGB7, ITPA, ITPK1, ITPKA, ITPR1, ITPRIP, IVD, IVNS1ABP, IWS1, IZUMO1, IZUMO4, JADE2, JARID2, JARID2-AS1, JKAMP, JMJD1C, JOSD1, JOSD2, JPH2, JUNB, KANSL1, KANSL2, KANTR, KARS1,
KAT5, KAT6A, KAT7, KATNB1, KATNBL1, KATNIP, KBTBD2, KBTBD4, KBTBD6, KBTBD6-DT, KCNC3, KCNH2, KCNH4, KCNH5, KCNIP2, KCNIP2-AS1, KCNJ11, KCNK1, KCNMB1, KCTD1, KCTD10, KCTD18, KCTD19, KCTD2, KCTD21,
KCTD3, KCTD5, KCTD9, KDM1A, KDM2B, KDM3A, KDM3B, KDM4C, KDM5A, KDM5C, KDM7A, KEAP1, KGD4, KHDC1, KHDC4, KHNYN, KIAA0319, KIAA0319L, KIAA0513, KIAA0586, KIAA0930, KIAA1143, KIAA1586, KIAA2013, KICS2
